DDB2 (Homo sapiens): relations recorded in curated interaction databases

DDB2 interacts with ABL1 (HPRD) [PMID 12107171]; ACACB (BioGRID) [PMID 37689310]; ALG1L1P (BioGRID) [PMID 33961781]; ANKRD39 (BioGRID) [PMID 33961781]; APEX2 (IntAct/BioGRID) [PMID 28514442, 33961781]; AR (BioGRID) [PMID 22846800, 28212551]; ARCN1 (BioGRID) [PMID 22863883]; ASCC3 (HPRD) [PMID 17000644]; ATF1 (BIND) [PMID 15806162]; ATF2 (BIND) [PMID 15546613]; ATXN2 (HPRD) [PMID 17000644]; ATXN2L (HPRD) [PMID 17000644]; BANF1 (BioGRID) [PMID 19759913]; BCL3 (BIND) [PMID 15829968]; BRD4 (BioGRID) [PMID 32416067]; CASP8 (BioGRID) [PMID 35831314]; CCNQ (BioGRID) [PMID 33961781]; CCT2 (IntAct/BioGRID) [PMID 26496610, 28514442, 33961781]; CCT3 (IntAct/BioGRID) [PMID 26186194, 26496610, 33961781]; CCT4 (IntAct/BioGRID) [PMID 26496610]; CCT5 (IntAct/BioGRID) [PMID 26496610, 33961781]; CCT6A (IntAct/BioGRID) [PMID 26186194, 26496610]; CCT6B (BioGRID) [PMID 33961781]; CCT7 (IntAct/BioGRID) [PMID 26496610, 28514442, 33961781]; CCT8 (IntAct/BioGRID) [PMID 26496610].
DDB2 interacts with CDK11A (BioGRID) [PMID 26186194]; CDKN1A (IntAct/DIP) [PMID 19541625]; CDT1 (BioGRID) [PMID 15448697]; CHUK (BIND) [PMID 15494311, 15808510]; CLK3 (HPRD) [PMID 17000644]; CLSPN (BioGRID) [PMID 17196446]; COP1 (BioGRID) [PMID 19295130]; COPG1 (BioGRID) [PMID 22863883]; COPS2 (IntAct/BioGRID) [PMID 12732143, 16260596, 19295130, 26186194, 28514442, 33961781]; COPS3 (IntAct/BioGRID) [PMID 12732143, 16260596, 19295130, 26496610, 33961781, 35831314]; COPS4 (IntAct/BioGRID) [PMID 12732143, 16260596, 19295130, 26186194, 26496610, 28514442 and 2 more]; COPS5 (IntAct/BioGRID) [PMID 12732143, 16260596, 17079684, 18850735, 19615732, 21145461 and 6 more]; COPS6 (IntAct/BioGRID) [PMID 12732143, 16260596, 19295130, 19615732, 21145461, 26186194 and 3 more]; COPS7A (IntAct/BioGRID) [PMID 12732143, 16260596, 26186194, 26496610, 28514442, 33961781 and 1 more]; COPS7B (IntAct/BioGRID) [PMID 26186194, 28514442, 33961781]; COPS8 (IntAct/BioGRID) [PMID 12732143, 16260596, 26186194, 26496610, 28514442, 33961781 and 1 more]; COPS9 (BioGRID) [PMID 33961781]; CREB1 (BIND) [PMID 15806162]; CREBBP (BIND) [PMID 15808510]; CRYBA4 (IntAct/BioGRID) [PMID 28514442, 33961781]; CTNNB1 (BIND) [PMID 15592430, 15829968]; CUL4A (IntAct/DIP/BioGRID/HPRD) [PMID 10585395, 11564859, 12732143, 15811626, 16260596, 16473935 and 26 more]; CUL4B (IntAct/BioGRID/HPRD) [PMID 16949367, 17041588, 18593899, 21145461, 26186194, 26496610 and 6 more]; CUL5 (IntAct/BioGRID) [PMID 21145461]; CYLD (BioGRID) [PMID 28035050].
DDB2 interacts with DCAF13 (BioGRID) [PMID 29499938]; DCLRE1C (BioGRID) [PMID 22134138]; DCUN1D5 (BioGRID) [PMID 37689310]; DDA1 (IntAct/BioGRID) [PMID 20562859, 26496610, 33961781]; DDB1 (BIND/IntAct/DIP/BioGRID) [PMID 9418871, 10777491, 11564863, 12050362, 12151405, 12732143 and 38 more]; DNAJA2 (BioGRID) [PMID 33961781]; DSP (BioGRID) [PMID 37689310]; DTL (BioGRID) [PMID 33557942]; E2F1 (BIND/IntAct/BioGRID) [PMID 9418871, 11799067, 12808131, 15574337]; E2F2 (BIND) [PMID 15574337]; E2F3 (BIND) [PMID 15574337]; E2F4 (BIND) [PMID 11799067, 15525513, 15782160]; ELK1 (BIND) [PMID 15806162]; EMD (BioGRID) [PMID 19759913]; EP300 (BIND/BioGRID) [PMID 11425514, 12034848, 15494311]; ERBB2 (BIND) [PMID 15380516]; ERCC3 (BIND) [PMID 15893730]; ERCC8 (BioGRID) [PMID 12732143]; ESR1 (BIND) [PMID 15808510]; ESX1 (BIND) [PMID 15897875]; EZH2 (BioGRID) [PMID 26130719]; FAM98A (HPRD) [PMID 17000644]; FGL1 (IntAct/BioGRID) [PMID 26186194, 28514442, 33961781]; FOXN3 (IntAct/BioGRID) [PMID 28514442, 33961781]; GADD45G (BioGRID) [PMID 33961781].
DDB2 interacts with GPS1 (IntAct/BioGRID) [PMID 12732143, 16260596, 26496610, 33961781, 35831314]; GRK5 (BioGRID) [PMID 22952844]; GTF2B (BIND) [PMID 15897875]; GTSE1 (IntAct/BioGRID) [PMID 28514442, 33961781]; H2AC20 (BioGRID) [PMID 22334663]; H2AC4 (IntAct/BioGRID) [PMID 27248496, 31142837]; H2AC8 (IntAct/BioGRID) [PMID 27248496, 31142837]; H2BC11 (IntAct) [PMID 31142837]; H2BC21 (BioGRID) [PMID 35271311]; H2BC3 (BioGRID) [PMID 27248496]; H3-4 (BIND) [PMID 15494311]; H3C1 (IntAct/BioGRID) [PMID 28035050, 31142837]; H3C10 (IntAct/BioGRID) [PMID 28035050, 31142837]; H3C11 (IntAct/BioGRID) [PMID 28035050, 31142837]; H3C12 (IntAct/BioGRID) [PMID 28035050, 31142837]; H3C13 (BioGRID) [PMID 22334663]; H3C14 (BioGRID) [PMID 22334663]; H3C15 (BioGRID) [PMID 22334663]; H3C2 (IntAct/BioGRID) [PMID 28035050, 31142837]; H3C3 (IntAct/BioGRID) [PMID 28035050, 31142837]; H3C4 (IntAct/BioGRID) [PMID 28035050, 31142837]; H3C6 (IntAct/BioGRID) [PMID 28035050, 31142837]; H3C7 (IntAct/BioGRID) [PMID 28035050, 31142837]; H3C8 (IntAct/BioGRID) [PMID 28035050, 31142837]; H4C1 (IntAct/BioGRID) [PMID 27248496, 30804502, 31142837].
DDB2 interacts with H4C11 (IntAct/BioGRID) [PMID 27248496, 30804502, 31142837]; H4C12 (IntAct/BioGRID) [PMID 27248496, 30804502, 31142837]; H4C13 (IntAct/BioGRID) [PMID 27248496, 30804502, 31142837]; H4C14 (IntAct/BioGRID) [PMID 27248496, 30804502, 31142837]; H4C15 (IntAct/BioGRID) [PMID 27248496, 30804502, 31142837]; H4C16 (IntAct/BioGRID) [PMID 27248496, 30804502, 31142837]; H4C2 (IntAct/BioGRID) [PMID 27248496, 30804502, 31142837]; H4C3 (IntAct/BioGRID) [PMID 27248496, 30804502, 31142837]; H4C4 (IntAct/BioGRID) [PMID 27248496, 30804502, 31142837]; H4C5 (IntAct/BioGRID) [PMID 27248496, 30804502, 31142837]; H4C6 (IntAct/BioGRID) [PMID 27248496, 30804502, 31142837]; H4C8 (IntAct/BioGRID) [PMID 27248496, 30804502, 31142837]; H4C9 (IntAct/BioGRID) [PMID 27248496, 30804502, 31142837]; HDAC1 (BioGRID/HPRD) [PMID 8602529, 24249678, 26255936]; HDAC3 (BIND) [PMID 15494311, 15829968]; HERC5 (BioGRID) [PMID 34147029]; HSPD1 (IntAct/BioGRID) [PMID 26496610]; HYKK (IntAct/BioGRID) [PMID 30021884]; IFI35 (BIND) [PMID 15380516]; IKBKB (BIND) [PMID 15494311]; ISG15 (BioGRID) [PMID 16009940]; JARID2 (BioGRID) [PMID 28035050]; JUN (BIND) [PMID 15546613, 15806162]; KAT2B (HPRD) [PMID 11564863]; KAT5 (BIND) [PMID 15829968].
DDB2 interacts with KAT7 (BioGRID) [PMID 26572825]; KHDC1 (BioGRID) [PMID 33961781]; KLF2 (BIND) [PMID 15735666]; KPNA3 (BioGRID) [PMID 37689310]; LBX1 (HPRD) [PMID 17000644]; LRPAP1 (HPRD) [PMID 17000644]; MAP3K1 (BIND/BioGRID) [PMID 15829968, 34251884]; MBD1 (BIND) [PMID 14633992]; MBD2 (BIND) [PMID 14633992]; MBD3 (BIND) [PMID 14633992]; MCAT (HPRD) [PMID 17000644]; MECP2 (BIND) [PMID 14633992]; MED1 (BIND) [PMID 15989967]; MEIS1 (HPRD) [PMID 17000644]; METTL27 (BioGRID) [PMID 33961781]; METTL3 (IntAct/BioGRID) [PMID 29507755]; MYC (BIND) [PMID 15856024]; MYCN (BIND) [PMID 15660126]; NCOA3 (BIND) [PMID 15808510]; NCOR1 (BIND) [PMID 15829968]; NCOR2 (BIND/HPRD) [PMID 15494311, 17000644]; NFKB1 (BIND) [PMID 15494311, 15829968]; NR5A2 (BioGRID) [PMID 30923324]; NTMT1 (BioGRID) [PMID 24753253]; NUFIP2 (HPRD) [PMID 17000644].
DDB2 interacts with OGDH (HPRD) [PMID 17000644]; ONECUT1 (BIND) [PMID 14988562]; ORC2 (BIND) [PMID 15910003]; PAQR3 (BioGRID) [PMID 26205499, 35755276]; PARP1 (BioGRID) [PMID 23319653]; PBXIP1 (HPRD) [PMID 17000644]; PCNA (BioGRID) [PMID 29262658]; PDCL3 (BioGRID) [PMID 33961781]; PDRG1 (BioGRID) [PMID 26186194, 33961781]; PFDN2 (IntAct/BioGRID) [PMID 28514442, 33961781]; PFDN4 (IntAct/BioGRID) [PMID 26186194, 28514442, 33961781]; PFDN5 (IntAct/BioGRID) [PMID 26186194, 28514442, 33961781]; PIAS2 (BIND) [PMID 15580267]; PIK3IP1 (BioGRID) [PMID 33961781]; PKM (BioGRID) [PMID 26410533]; PML (HPRD) [PMID 17000644]; POLR2A (BIND) [PMID 15565158, 15808510, 15829968, 15899964]; POP1 (BioGRID) [PMID 22863883]; PPP4R3A (BioGRID) [PMID 22863883]; PRKN (BioGRID) [PMID 35256949, 35509820]; PSMA5 (BioGRID) [PMID 22863883]; PSMB1 (BioGRID) [PMID 22863883]; PSMB4 (BioGRID) [PMID 22863883]; PTGES3 (BioGRID) [PMID 33961781]; RAD51 (BioGRID) [PMID 31541611].
DDB2 interacts with RB1 (BIND) [PMID 15716956]; RBL2 (BIND) [PMID 15525513]; RBM11 (BioGRID) [PMID 37689310]; RBM33 (HPRD) [PMID 17000644]; RBM4B (BioGRID) [PMID 35831314]; RBX1 (IntAct/DIP/BioGRID) [PMID 12732143, 16260596, 16473935, 16751180, 20368362, 25628365 and 5 more]; RELA (BIND) [PMID 15494311, 15652748, 15660126]; RLF (HPRD) [PMID 17000644]; RNF2 (BioGRID) [PMID 28416769]; RNF4 (BioGRID) [PMID 29180619]; RNF7 (BioGRID) [PMID 33961781]; RUVBL1 (BIND) [PMID 15829968]; RUVBL2 (BIND) [PMID 15829968]; SAMD4A (IntAct/BioGRID) [PMID 28514442]; SCCPDH (IntAct/BioGRID) [PMID 26186194, 28514442, 33961781]; SEC61B (HPRD) [PMID 11564863, 12050362]; SEPTIN2 (BioGRID) [PMID 22863883]; SERPINB13 (BIND) [PMID 15829968]; SIRT6 (BioGRID) [PMID 32789493]; SP1 (BIND) [PMID 11988536]; SPATA6 (IntAct/BioGRID) [PMID 28514442, 33961781]; SRF (BIND) [PMID 15806162]; SUMO2 (HPRD) [PMID 17000644]; SUMO3 (IntAct) [PMID 17000644]; SUPT16H (BioGRID) [PMID 37689310].
DDB2 interacts with SUPT3H (BioGRID/HPRD) [PMID 11564863]; SUPT6H (IntAct/BioGRID) [PMID 26186194, 28514442]; SUZ12 (BioGRID) [PMID 26130719]; TAB2 (BIND) [PMID 15829968]; TAF1 (BIND) [PMID 15899964, 15988478]; TBX2 (BioGRID) [PMID 28035050]; TCP1 (IntAct/BioGRID) [PMID 26496610]; TERF1 (BioGRID) [PMID 35190564]; TIGD3 (IntAct/BioGRID) [PMID 28514442, 33961781]; TOMM40 (HPRD) [PMID 17000644]; TOP1 (BioGRID) [PMID 12549820]; TOP2A (BioGRID) [PMID 37689310]; TOP2B (BioGRID) [PMID 37689310]; TOPORS (BioGRID) [PMID 17803295]; TPPP (IntAct/BioGRID) [PMID 30021884]; TRAF3 (IntAct) [PMID 34591642]; TRIM21 (BioGRID) [PMID 35831314]; TSR1 (HPRD) [PMID 17000644]; UBE2D1 (BIND) [PMID 15494311]; UBE2M (BioGRID) [PMID 28581483]; UBR7 (BioGRID) [PMID 35831314]; USP24 (BioGRID) [PMID 23159851]; USP40 (HPRD) [PMID 11673459]; USP53 (BioGRID) [PMID 23159851]; UVRAG (BioGRID) [PMID 27203177].
DDB2 interacts with VCP (BioGRID) [PMID 32789493]; VHL (IntAct) [PMID 32814053]; WDR5 (BioGRID) [PMID 33022573]; WDR53 (BioGRID) [PMID 33961781]; WDR76 (BioGRID) [PMID 27248496]; XPA (BioGRID/HPRD) [PMID 19056823]; XPC (BIND/IntAct/DIP/BioGRID) [PMID 15882621, 22039351, 23319653, 27203177, 28760956, 29604309]; XRCC5 (BIND/BioGRID) [PMID 15910003, 28035050]; XRCC6 (BioGRID) [PMID 20368362]; YWHAE (BIND) [PMID 15494311]; ZBTB17 (BIND) [PMID 15856024]; ZBTB33 (BIND) [PMID 15543138]; ZNF512 (BioGRID) [PMID 37689310]; ZNRD2 (IntAct/BioGRID) [PMID 28514442, 33961781]; ZRANB1 (BioGRID) [PMID 35944360]; ZUP1 (BioGRID) [PMID 29576527].
DDB2 is in a complex with COPS2 (CORUM) [PMID 12732143]; COPS3 (CORUM) [PMID 12732143]; COPS4 (CORUM) [PMID 12732143]; COPS5 (CORUM) [PMID 12732143]; COPS6 (CORUM) [PMID 12732143]; COPS7A (CORUM) [PMID 12732143]; COPS8 (CORUM) [PMID 12732143]; CUL4A (IntAct/CORUM) [PMID 12732143, 14681455, 16678110, 22118460]; CUL4B (IntAct/CORUM) [PMID 14681455, 16678110, 22118460]; DDB1 (IntAct/CORUM) [PMID 12732143, 14681455, 16223728, 16678110, 19109893, 19966799 and 2 more]; GPS1 (CORUM) [PMID 12732143]; RBX1 (IntAct/CORUM) [PMID 12732143, 14681455, 16678110, 22118460].